microRNA set: negative regulation of exonuclease activity (GO:1905778)
Species: Mus musculus
Database: miEAA, GO Annotations indirect mature

microRNAs (1):
mmu-miR-692
